GO term: Cul3-RING ubiquitin ligase complex
Species: Arabidopsis thaliana
Database: Gene Ontology annotations
Description: A ubiquitin ligase complex in which a cullin from the Cul3 subfamily and a RING domain protein form the catalytic core; substrate specificity is conferred by a BTB-domain-containing protein.
Identifier: GO:0031463
Synonyms: BC3B complex; BCR3 complex; CDL3 complex; CRL3 complex; cullin-RING ligase 3
Parent terms: is a cullin-RING ubiquitin ligase complex
Aspect: cellular component
Evidence codes: IBA biological aspect of ancestor; IPI physical interaction

Genes annotated directly (1):
- AT1G50280 (Phototropic-responsive NPH3 family protein): part of, IPI with CUL3 PMID:29560577; IBA

Genes annotated directly: part of, IBA (32):
AT5G67385, AT5G17580, AT5G48130, AT5G47800, AT1G52770, NPY4, AT3G44820, AT3G15570, AT3G49970, NPY5, NPH3, AT3G08570, AT3G49900, ENP, AT3G03510, DOT3, AT3G22104, RPT2, AT3G50840, AT3G26490, AT5G13600, AT1G67900, AT5G03250, AT5G48800, AT1G03010,
NPY2, AT3G19850, AT3G08660, AT5G66560, AT1G30440, SETH6, NPY3
